Disease: Non-progressive cerebellar ataxia with intellectual disability
Species: Homo sapiens
Database: Orphanet rare diseases and associated genes
Description: A rare subtype of autosomal dominant cerebellar ataxia type 1 (ADCA type 1) characterized by the onset in infancy of cerebellar ataxia, neonatal hypotonia (in some), mild developmental delay and, in later life, intellectual disability. Less common features include dysarthria, dysmetria and dysmorphic facial features (long face, bulbous nose long philtrum, thick lower lip and pointed chin).
Identifier: ORPHA:314647
Parent terms: is a Autosomal dominant cerebellar ataxia type I; is a Rare syndromic intellectual disability without multiple congenital anomalies/dysmorphic syndrome

Associated genes (2):
- CAMTA1 (calmodulin binding transcription activator 1): disease-causing germline mutation(s) (loss of function), PMID:22693284
- POU4F1 (POU class 4 homeobox 1): disease-causing germline mutation(s) (loss of function), PMID:33783914
